GO term: protein histidyl modification to diphthamide
Species: Saccharomyces cerevisiae S288C
Database: Gene Ontology annotations
Description: The modification of peptidyl-histidine to 2'-(3-carboxamido-3-(trimethylammonio)propyl)-L-histidine, known as diphthamide, found in translation elongation factor EF-2. The process occurs in eukaryotes and archaea but not eubacteria.
Identifier: GO:0017183
Synonyms: peptidyl-diphthamide anabolism from peptidyl-histidine; peptidyl-diphthamide biosynthetic process from peptidyl-histidine; peptidyl-diphthamide formation from peptidyl-histidine; peptidyl-diphthamide synthesis from peptidyl-histidine
Parent terms: is a protein modification process
Aspect: biological process
Evidence codes: IBA biological aspect of ancestor; IDA direct assay; IEA electronic annotation; IMP mutant phenotype; RCA reviewed computational analysis

Genes annotated directly (9):
- ATS1 (Ats1p): acts upstream of or within, IMP PMID:37662670
- CBR1 (cytochrome-b5 reductase): involved in, IMP PMID:27694803; IDA PMID:31463593; IDA PMID:34154323; IEA
- DPH1 (2-(3-amino-3-carboxypropyl)histidine synthase): involved in, IMP PMID:15485916; IDA PMID:24422557; IDA PMID:31463593; IDA PMID:34154323; 2 more
- DPH2 (2-(3-amino-3-carboxypropyl)histidine synthase): involved in, IMP PMID:15485916; IDA PMID:24422557; IDA PMID:31463593; IMP PMID:32576952; 4 more
- DPH5 (diphthine synthase): involved in, IMP PMID:1508200; IDA PMID:3042777; IEA; RCA
- DPH6 (diphthine--ammonia ligase): involved in, IDA PMID:23169644; IMP PMID:23169644; IMP PMID:23468660; IBA; 1 more
- JJJ3 (Jjj3p): involved in, IMP PMID:15485916; IEA
- KTI11 (Kti11p): involved in, IMP PMID:15485916; IDA PMID:24422557; IMP PMID:27694803; IDA PMID:31463593; 3 more
- RRT2 (diphthamide synthase): involved in, IMP PMID:22188241; IBA; IEA; RCA

Complexes and other annotated entities (1):
- 2-(3-amino-3-carboxypropyl)histidine synthase complex: involved in, IDA PMID:34154323; RCA
